Organism: Mus musculus
Source: Gene Ontology annotations
Aspect: biological process
Evidence codes: IBA biological aspect of ancestor; IC inferred by curator; IDA direct assay; IEA electronic annotation; IMP mutant phenotype; IPI physical interaction; ISO sequence orthology; ISS sequence or structural similarity; NAS non-traceable author statement; TAS traceable author statement

Genes annotated directly (43):
- Adra2a (adrenergic receptor, alpha 2a): involved in, ISO; IEA
- Afg2a (AFG2 AAA ATPase homolog A): involved in, ISO
- Blm (Bloom syndrome, RecQ like helicase): involved in, IMP (occurs in chromosome, telomeric region) PMID:26195664; IEA; IBA
- Dnajc2 (DnaJ heat shock protein family (Hsp40) member C2): acts upstream of or within, IMP PMID:7559602
- E4f1 (E4F transcription factor 1): acts upstream of or within, IMP PMID:15226446
- Fam111a (family with sequence similarity 111, member A): involved in, ISS; ISO
- Fen1 (flap structure specific endonuclease 1): acts upstream of or within, IMP PMID:12861020 | involved in, IBA
- Fhit (fragile histidine triad gene): acts upstream of or within, IDA PMID:15254237
- Gins1 (GINS complex subunit 1): acts upstream of or within, IMP PMID:16287864 | involved in, NAS PMID:17467990; IEA; ISO
- Gins2 (GINS complex subunit 2): involved in, NAS PMID:17467990; IEA; ISO
- Gins3 (GINS complex subunit 3): acts upstream of or within, IMP PMID:35603789 | involved in, NAS PMID:17467990; IEA; ISO
- Gins4 (GINS complex subunit 4): involved in, NAS PMID:17467990; IEA; ISO
- Gmnc (geminin coiled-coil domain containing): involved in, IMP PMID:20383140
- Kin (Kin17 DNA and RNA binding protein): involved in, IDA PMID:8954809; IEA; ISO
- Lig1 (ligase I, DNA, ATP-dependent): acts upstream of or within, IMP PMID:11896201
- Mcm2 (minichromosome maintenance complex component 2): acts upstream of or within, IDA PMID:11568184 | involved in, IDA PMID:11568184; IEA; ISO
- Mcm4 (minichromosome maintenance complex component 4): acts upstream of or within, IPI with Mcm6 PMID:15917436; IPI with Mcm7 PMID:15917436 | involved in, IEA; ISO
- Mcm6 (minichromosome maintenance complex component 6): acts upstream of or within, IPI with Mcm4 PMID:15917436; IPI with Mcm7 PMID:15917436 | involved in, IEA; ISO
- Mcm7 (minichromosome maintenance complex component 7): acts upstream of or within, IPI with Mcm4 PMID:15917436; IPI with Mcm6 PMID:15917436 | involved in, IEA; ISO
- Orc1 (origin recognition complex, subunit 1): acts upstream of or within, TAS PMID:10835370
- Orc3 (origin recognition complex, subunit 3): acts upstream of or within, TAS PMID:10702681 | involved in, IEA
- Orc4 (origin recognition complex, subunit 4): acts upstream of or within, TAS PMID:10460412; IMP PMID:34977916 | involved in, IEA
- Orc5 (origin recognition complex, subunit 5): acts upstream of or within, TAS PMID:10460412 | involved in, IEA
- Pola1 (polymerase (DNA directed), alpha 1): acts upstream of or within, IDA PMID:8106564; IMP PMID:8125989; IDA PMID:9584195 | involved in, IEA; ISS; ISO
- Pola2 (polymerase (DNA directed), alpha 2): acts upstream of or within, IDA PMID:9584195 | involved in, IEA; ISO
- Pold1 (polymerase (DNA directed), delta 1, catalytic subunit): involved in, ISO; IEA
- Polg2 (polymerase (DNA directed), gamma 2, accessory subunit): acts upstream of or within, IC PMID:10666468
- Recql (RecQ protein-like): involved in, IBA; IEA
- Recql4 (RecQ protein-like 4): involved in, IEA; IBA; ISO
- Recql5 (RecQ protein-like 5): involved in, ISS; IBA; IEA; ISO
- Rpa1: involved in, IEA; ISS; IBA; ISO
- Rpa2: involved in, IEA; ISS; IBA; ISO
- Rpa3: involved in, IEA; IBA; ISO
- Sin3a (SIN3 transcription regulator family member A): acts upstream of or within, IMP PMID:15998811
- Ssbp1 (single-stranded DNA binding protein 1): involved in, IEA; IBA
- Tbrg1 (transforming growth factor beta regulated gene 1): involved in, IEA; ISO; ISS PMID:17110379
- Ticrr: involved in, IEA; ISS; IBA
- Top1 (topoisomerase (DNA) I): acts upstream of or within, IMP PMID:11756244 | involved in, IBA
- Top1mt (DNA topoisomerase 1, mitochondrial): involved in, IBA
- Trex1 (three prime repair exonuclease 1): acts upstream of or within, IMP PMID:20511593
- Twnk (twinkle mtDNA helicase): acts upstream of or within, IDA PMID:11431692 | involved in, IEA
- Wrn (Werner syndrome RecQ like helicase): acts upstream of or within, IMP (occurs in epiblast cell; occurs in inner cell mass) PMID:9789047 | involved in, IMP (occurs in chromosome, telomeric region) PMID:26195664; IEA; IBA; ISO
- Zpr1 (ZPR1 zinc finger): acts upstream of or within positive effect, ISS; ISO | involved in, IEA

Genes annotated directly: involved in, IEA; ISO (12):
Afg2b, Airim, Cdc45, Cinp, Helb, Mcm3, Mcm5, Pold2, Pole, Rfc3, Shmt1, Tyms

Genes annotated directly: involved in, IEA (17):
- Polq (polymerase (DNA directed), theta)
- Rtel1 (regulator of telomere elongation helicase 1)
- Slx4 (SLX4 structure-specific endonuclease subunit)
- Orc6 (origin recognition complex, subunit 6)
- Rfc5
- Rfc2
- Rfc1
- Mcm10
- Wrnip1 (Werner helicase interacting protein 1)
- Pold3 (polymerase (DNA-directed), delta 3, accessory subunit)
- Pold4 (polymerase (DNA-directed), delta 4)
- Atr (ataxia telangiectasia and Rad3 related)
- Orc2 (origin recognition complex, subunit 2)
- Polg (polymerase (DNA directed), gamma)
- Pole2 (polymerase (DNA directed), epsilon 2 (p59 subunit))
- Poln (DNA polymerase N)
- Rfc4

Genes annotated directly: involved in, ISS; IEA; ISO (5):
- Dna2
- Donson (downstream neighbor of SON)
- Grwd1 (glutamate-rich WD repeat containing 1)
- Pclaf (PCNA clamp associated factor)
- Upf1 (UPF1 RNA helicase and ATPase)

Shown not to apply (1):
Mcm9

Complexes and other annotated entities (1):
- GINS complex: involved in, NAS PMID:17467990

Further genes annotated to more specific terms (102):
Aktip, Asf1a, Atad5, Atm, Atrx, Bard1, Baz1a, Bod1l, Brca1, Brca2, Carm1, Ccne1, Ccne2, Cdc6, Cdk1, Cdk2, Cdk9, Cdt1, Cenps, Cenpx, Chrac1, Ddx11, Dnaja3, Dtl, Dynll1,
Eme1, Eme2, Etaa1, Exd2, Exo1, Faap20, Fancm, Fbh1, Fzr1, Gen1, Gmnn, Hltf, Khdc3, Kmt5a, Lig3, Mad2l2, Mcm9, Mcmbp, Mgme1, Mms22l, Mre11a, Msh2, Mus81, Nbn, Noc3l,
Nucks1, Ooep, Parp1, Parp10, Pcna, Poldip2, Pole3, Pole4, Polh, Poli, Polk, Prim1, Prim2, Primpol, Prkdc, Rad18, Rad50, Rad51, Rad51c, Rbbp8, Rev1, Rev3l, Rfwd3, Rnaseh1, Rnaseh2a,
Rnf126, Rny3, Rpain, Rrm1, Rrm2b, Samhd1, Setmar, Smarcal1, Sprtn, Timeless, Tipin, Tk1, Tk2, Tonsl, Topbp1, Traip, Ube2b, Ube2n, Ube2v1, Ube2v2, Vcp, Wdhd1, Wdr18, Xrcc3, Zbtb1,
Zfp830, Zranb3

GO term: DNA replication
The cellular metabolic process in which a cell duplicates one or more molecules of DNA. DNA replication begins when specific sequences, known as origins of replication, are recognized and bound by the origin recognition complex, and ends when the original DNA molecule has been completely duplicated and the copies topologically separated. The unit of replication usually corresponds to the genome of the cell, an organelle, or a virus. The template for replication can either be an existing DNA molecule or RNA.
Identifier: GO:0006260
Parent terms: is a DNA metabolic process
Child terms with annotated genes: DNA-templated DNA replication (132); DNA damage tolerance (30); DNA replication, removal of RNA primer (3); DNA synthesis involved in DNA replication (26)
